Organism: Gallus gallus
Source: miEAA, miRBase Seed family mature

microRNAs (1):
gga-miR-130b-5p

microRNA set: CUCUUUC
